# presynaptic active zone

Organism: Danio rerio
Source: Gene Ontology annotations
Aspect: cellular component
Evidence codes: IBA biological aspect of ancestor; IEA electronic annotation

A specialized region of the plasma membrane and cell cortex of a presynaptic neuron; encompasses a region of the plasma membrane where synaptic vesicles dock and fuse, and a specialized cortical cytoskeletal matrix.

Genes annotated directly: located in, IEA (4):
- pclob (piccolo presynaptic cytomatrix protein b)
- pcloa (piccolo presynaptic cytomatrix protein a)
- bsna (bassoon presynaptic cytomatrix protein a)
- bsnb (bassoon (presynaptic cytomatrix protein) b)

Genes annotated directly: is active in, IBA (10):
- arhgap44a (Rho GTPase activating protein 44a)
- gad1a (glutamate decarboxylase 1a)
- gad3 (glutamate decarboxylase 3)
- ppfia3 (PTPRF interacting protein alpha 3)
- ppfia4 (PTPRF interacting protein alpha 4)
- ppfibp1a (PPFIA binding protein 1a)
- ppfibp1b (PPFIA binding protein 1b)
- ppfibp2b (PPFIA binding protein 2b)
- sypa (synaptophysin a)
- sypb (synaptophysin b)

Further genes annotated to more specific terms (10):
otofa nrxn1b rims3 kctd12b rimbp2b nrxn1a erc1b erc1a nrxn3a nrxn3b

Identifier: GO:0048786
Synonyms: pre-synaptic active zone; presynaptic specialization
Parent terms: is a cellular anatomical structure; part of presynapse
Child terms with annotated genes: presynaptic active zone membrane (6); presynaptic active zone cytoplasmic component (6)
